Organism: Homo sapiens
Source: MSigDB 2026.2.Hs, GO cellular component

Members (17):
STK26 STRN4 SLMAP PPP2CB SIKE1 MOB4 CTTNBP2 STK25 STRN STRIP1 CTTNBP2NL PPP2R1A STRN3 STK24 PPP2CA STRIP2 PDCD10

Gene set: GOCC_FAR_SIP_STRIPAK_COMPLEX
FAR/SIP/STRIPAK complex
Exact source: GO:0090443
